ABCG5 (Homo sapiens): relations recorded in curated interaction databases

ABCG5 interacts with ABCG1 (IntAct) [PMID 16870176]; ABCG8 (IntAct/DIP/BioGRID/HPRD) [PMID 12208867, 16870176, 27144356]; NCK1 (IntAct) [PMID 17474147]; PIK3R1 (IntAct) [PMID 17474147].
ABCG5 is in a complex with ABCG8 (CORUM) [PMID 20210363].